# outer ear

Organism: Homo sapiens
Source: Harmonizome dataset TISSUES Text-mining Tissue Protein Expression Evidence Scores
Set type: tissue
Association: protein-tissue associations from automated text-mining of biomedical literature
Measurement: association by text-mining

The portion of the auditory organ comprising the auricle and the external acoustic meatus. (BRENDA Tissue and Enzyme Source Ontology, BTO_0002100)

Genes (103):
EFTUD2 EYA1 NKX3-2 HOXA2 FBN2 DHX29 TCOF1 SF3B4 KCTD1 HMX1 FGF3 NOTCH1 CHD7 TBCE DUSP7 EVC2 DUSP9 OPN5 BMP5 RPS19 LAMA2 SALL1 DDX24 IL1A KRT16
IVL HDX EVC PDSS1 PDZK1IP1 PCNA RAET1E PLCB4 FOXI1 NR2F6 TBX1 PATE1 TRPS1 LGALS8 TLX1 FABP9 DUSP5 SLC2A9 PAX2 GJB2 BMP7 MIB1 SLC26A2 CRABP1 MATN1
AZGP1 RECK ARSB OTX1 ECI1 KRT13 NPB ADAR FABP7 DACH1 FLCN HOXA1 DUSP6 ALOX12 AGAP2 SIX2 HIF1A EGFR MT2A EREG A1BG EFS FGF7 STAB2 SCX
MNX1 PRODH FGFR2 NF1 FOXG1 DAXX CD99 KRT1 XPO1 COL7A1 FDX1 KRT10 BMP4 FGF2 PRKAR1A TEF MMP9 TFAP2A PTER TWIST1 NHLH2 HBA1 PPARD ARSA PRKCH
HBA2 TNF MGAT4C
